Buthacus leptochelys: curated Gene Ontology annotations
Source: UniProt-GOA
Evidence codes: EXP inferred from experiment

extracellular region (cellular component, GO:0005576)
- P0DX58 (Toxin Bl-3): located in, EXP PMID:31027216
- P0DX59 (Toxin Bl-4): located in, EXP PMID:31027216
- P0DX56 (Toxin Bl-1): located in, EXP PMID:31027216
- P0DX57 (Toxin Bl-2): located in, EXP PMID:31027216
